PMC2448841__F5
Homo sapiens, Harmonizome dataset PFOCR Pathway Figure Associations 2024

Proposed model of arrest of maturation/activation of DCs via ILT4 receptor and HLA-G ligand (Pathway Figure Optical Character Recognition, )

Study: PMC2448841
Link: https://pfocr.wikipathways.org/figures/PMC2448841__F5.html
Set type: pathway
Association: protein-pathway associations extracted from figures in published literature
Measurement: association by literature curation

Genes (7):
CSK, HLA-G, IRF5, MYD88, STAT3, TLR4, TRAF6
